Vesicle-associated membrane protein (VAMP)
Therapeutic Target Database, successful target

Gene: VAMP1; VAMP2
Synonyms: VAMP; Synaptobrevin; SYB
Function: Involved in the targeting and/or fusion of transport vesicles to their target membrane.

Drugs by highest clinical status
Approved: Botulinum Toxin Type B (binder)
